# GSK-269984A

Organism: Homo sapiens
Source: Probes & Drugs

Targets (8):
- CYP1A2 (cytochrome P450 family 1 subfamily A member 2): biochemical pActivity 4.7
- CYP2C19 (cytochrome P450 family 2 subfamily C member 19): biochemical pActivity 4.07
- CYP2C9 (cytochrome P450 family 2 subfamily C member 9): biochemical pActivity 5.1
- PTGER1 (prostaglandin E receptor 1): cellular pActivity 8.0
- PTGER2 (prostaglandin E receptor 2): biochemical pActivity 5.8
- PTGER3 (prostaglandin E receptor 3): biochemical pActivity 5.9
- PTGS1 (prostaglandin-endoperoxide synthase 1): biochemical pActivity 5.9
- TBXA2R (thromboxane A2 receptor): biochemical pActivity 8.0
